Organism: Drosophila melanogaster
Source: Gene Ontology annotations
Aspect: biological process
Evidence codes: IEA electronic annotation; IGI genetic interaction; IMP mutant phenotype

Genes annotated directly (22):
- Uba2 (Ubiquitin-like activating enzyme 2): involved in, IMP PMID:26508789
- Toll-7 (Toll-7): involved in, IMP PMID:31088910
- Myd88 (Myd88): involved in, IMP PMID:11606776
- Gbp1 (Growth-blocking peptide 1): involved in, IMP PMID:22355724
- Doa (Darkener of apricot): involved in, IMP PMID:26508789
- dl (dorsal): involved in, IMP PMID:10369678; IEA
- senju (senju): involved in, IGI with spz PMID:25901322
- spz5 (spatzle 5): involved in, IMP PMID:30361090
- dgrn (degringolade): involved in, IMP PMID:28621429
- Herc4 (HECT and RLD domain containing E3 ubiquitin ligase 4): involved in, IMP PMID:26508789
- Rel (Relish): involved in, IMP PMID:12401167
- SPE (Spatzle-Processing Enzyme): involved in, IMP PMID:16996061
- lwr (lesswright): involved in, IMP PMID:11756545
- Dif (Dorsal-related immunity factor): involved in, IMP PMID:10369678; IEA
- mop (myopic): involved in, IMP PMID:20404143
- DMAP1 (DNA methyltransferase 1 associated protein 1): involved in, IMP PMID:24947515
- Sumo (Small ubiquitin like modifier): involved in, IMP PMID:11756545; IMP PMID:26508789
- Pli (Pellino): involved in, IMP PMID:20117206
- Pitslre (pitslre): involved in, IMP PMID:26508789
- Aos1 (Activator of SUMO 1): involved in, IMP PMID:26508789
- Tl (Toll): involved in, IMP PMID:10369678; IMP PMID:31088910; IMP PMID:8808632; IMP PMID:9405661
- spz (spatzle): involved in, IGI with senju PMID:25901322

Further genes annotated to more specific terms (35):
Dro Ptip wisp Diap2 psh Tehao MED25 IKKbeta sphe PGRP-SA velo CG4325 PGRP-LC Ntf-2 Tab2 lola Tak1 ush grass Spt6 tub Sting pnr smog key
Parp1 Fadd vvl pll Dredd Gprk2 ac imd cad kay

GO term: positive regulation of antimicrobial peptide production
Any process that activates or increases the frequency, rate, or extent of antimicrobial peptide production.
Identifier: GO:0002225
Synonyms: antimicrobial peptide induction; up regulation of antimicrobial peptide production; up-regulation of antimicrobial peptide production; upregulation of antimicrobial peptide production
Parent terms: is a positive regulation of production of molecular mediator of immune response; is a positive regulation of antimicrobial humoral response; is a regulation of antimicrobial peptide production
Regulates: positively regulates antimicrobial peptide production
Child terms with annotated genes: positive regulation of antibacterial peptide production (31); positive regulation of antifungal peptide production (10); positive regulation of antimicrobial peptide biosynthetic process (36)
